Organism: Homo sapiens
Source: miEAA, NPInter precursor

microRNAs (1):
hsa-mir-421

microRNA set: NONHSAG027123
